actin filament binding
Schizosaccharomyces pombe, Gene Ontology annotations

Binding to an actin filament, also known as F-actin, a helical filamentous polymer of globular G-actin subunits.

Identifier: GO:0051015
Synonyms: F-actin binding
Parent terms: is a actin binding; is a protein-containing complex binding
Child terms with annotated genes: actin lateral binding (3)
Aspect: molecular function
Evidence codes: EXP inferred from experiment; IBA biological aspect of ancestor; IDA direct assay; IEA electronic annotation; NAS non-traceable author statement

Genes annotated directly (18):
- acp1 (F-actin-capping protein alpha subunit): enables, IDA PMID:15743909; IBA
- acp2 (F-actin-capping protein beta subunit acp2): enables, IDA PMID:15743909; IBA; IEA
- adf1 (cofilin): enables, IDA PMID:17018289; IDA PMID:19362000; IDA PMID:22024167; IBA
- ain1 (alpha-actinin): enables, EXP PMID:27069798; IDA PMID:28338873
- arc1 (ARP2/3 actin-organizing complex WD repeat subunit Sop2): enables, IDA PMID:18165685; EXP (part of actin filament branching) PMID:38448439
- arc2 (ARP2/3 actin-organizing complex subunit Arc34): enables, IDA PMID:18165685; EXP (part of actin filament branching) PMID:38448439; IBA
- arc3 (ARP2/3 actin-organizing complex subunit Arc21): enables, IDA PMID:18165685; EXP (part of actin filament branching) PMID:38448439
- arc4 (ARP2/3 actin-organizing complex subunit Arc4): enables, IDA PMID:18165685; EXP (part of actin filament branching) PMID:38448439; IBA
- arc5 (ARP2/3 actin-organizing complex subunit Arc5): enables, IDA PMID:18165685; EXP (part of actin filament branching) PMID:38448439
- arp2 (ARP2/3 actin-organizing complex actin-related protein subunit Arp2): enables, IDA PMID:18165685
- arp3 (ARP2/3 actin-organizing complex actin-related protein subunit Arp3): enables, IDA PMID:18165685; EXP (part of actin filament branching) PMID:38448439
- cdc12 (cytokinetic formin Cdc12): enables, IDA PMID:12796476; IBA
- cdc8 (tropomyosin): enables, IDA PMID:20705466; IDA PMID:20705471; IBA
- fim1 (fimbrin): enables, IDA PMID:20705466; IDA PMID:20705471; IEA; IBA
- myo1 (myosin I myo1): enables, IDA PMID:20705471
- myo2 (myosin II heavy chain myo2): enables, IEA; IBA
- myp2 (Myo3-like myosin II heavy chain myp2): enables, IEA; IBA
- rng2 (IQ motif containing GTPase activating protein): enables, IDA PMID:19713940; IDA PMID:23615450; IBA

Genes annotated directly: enables, IBA (11):
abp1, aip1, crn1, end4, for3, fus1, lsb4, mug14, npg1, SPOM_SPBC1289.14, twf1

Complexes and other annotated entities (1):
- F-actin capping protein complex: enables, NAS PMID:16866873
